# ornithine carbamoyltransferase inhibitor complex

Organism: Saccharomyces cerevisiae S288C
Source: Gene Ontology annotations
Aspect: cellular component
Evidence codes: IPI physical interaction

A protein complex which is capable of ornithine carbamoyltransferase inhibitor activity.

Genes annotated directly (2):
- ARG3 (ornithine carbamoyltransferase): part of, IPI PMID:12679340
- CAR1 (arginase): part of, IPI PMID:12679340

Identifier: GO:1903269
Parent terms: is a catalytic complex
